Set: PC(18:1(9Z)/20:1(11Z))
Species: Homo sapiens
Database: Harmonizome dataset HMDB Metabolites of Enzymes
Link: http://www.hmdb.ca/metabolites/HMDB08110
Set type: metabolite
Association: protein-metabolite associations by manual literature curation
Measurement: association by literature curation

Genes (77):
PLA2G4E, PLA2G6, PLSCR3, PLA2G1B, PNPLA6, PLB1, LYPLA2, SGMS2, SGMS1, ARFGAP1, PLD2, PLA2G5, ATP10B, LPCAT2, ATP11C, PCTP, PLA2G12A, LCAT, PLTP, PLA2G12B, PLD6, PLCD3, PLA2G4A, PTDSS1, PCYT1A,
PEMT, PLA2G3, PITPNM3, CHKA, PLA2G2F, PLD1, PLSCR1, MOGAT2, LRAT, PLA2G2A, ATP10A, PLA2G4C, PEBP4, ATP8B4, LPCAT1, PLD3, LYPLA1, CLC, PLA2G2C, PLSCR2, PLA2G2D, CEPT1, PLA2G10, ABCB4, BDH1,
PLA2G4F, PLA2G2E, PLA2G4D, ATP10D, PITPNA, PCYT1B, PITPNM2, ATP11B, LPCAT3, PLA2G4B, SCGB1A1, PLSCR4, PEBP1, ATP8A1, PLA2G15, APOA5, PLSCR5, ATP8B2, ATP8B1, PITPNB, ATP8A2, ATP8B3, ATP11A, ATP9A, CHPT1,
PITPNM1, PLD4
